Phenotype: Decreased total B cell count
Species: Homo sapiens
Database: Human Phenotype Ontology gene annotations
Description: The absolute number of B cells in the blood, per microlitre is below the lower limit of normal of the reference range for the appropriate sex and age-group.
Identifier: HP:0010976
Synonyms: B cell deficiency; B cell lymphopenia; B lymphocytopenia; Decreased B cell count; Low B cell count; Reduction in B cell number
Parent terms: is a Abnormal total B cell count

Genes with this phenotype in their diseases (62):
- B2M (beta-2-microglobulin): hypoproteinemia, hypercatabolic (OMIM:241600, 1/2)
- FCHO1 (FCH and mu domain containing endocytic adaptor 1): immunodeficiency 76 (OMIM:619164, 1/5)
- ICOS (inducible T cell costimulator): immunodeficiency, common variable, 1 (OMIM:607594, 4/4)
- IKZF3 (IKAROS family zinc finger 3): immunodeficiency 84 (OMIM:619437, 3/3)
- WDR1 (WD repeat domain 1): periodic fever, immunodeficiency, and thrombocytopenia syndrome (OMIM:150550, 6/6)
- FLVCR1 (FLVCR choline and heme transporter 1): neurodevelopmental disorder with microcephaly, absent speech, and hypotonia (OMIM:621060, 1/1)
- LRBA (LPS responsive beige-like anchor protein): combined immunodeficiency due to LRBA deficiency (OMIM:614700, 5/9)
- RAC2 (Rac family small GTPase 2): immunodeficiency 73b with defective neutrophil chemotaxis and lymphopenia (OMIM:618986, 3/3); immunodeficiency 73c with defective neutrophil chemotaxis and hypogammaglobulinemia (OMIM:618987, 2/2)
- IKBKG (inhibitor of nuclear factor kappa B kinase regulatory subunit gamma): autoinflammatory disease, X-linked (OMIM:301081, 4/4)
- GFI1 (growth factor independent 1 transcriptional repressor): neutropenia, severe congenital, 2, autosomal dominant (OMIM:613107)
- IL2RA (interleukin 2 receptor subunit alpha): immunodeficiency due to CD25 deficiency (OMIM:606367, 1/1)
- ATP11A (ATPase phospholipid transporting 11A): leukodystrophy, hypomyelinating, 24 (OMIM:619851, 1/1)
- MYD88 (MYD88 innate immune signal transduction adaptor): pyogenic bacterial infections due to MyD88 deficiency (OMIM:612260, 1/8)
- JAK3 (Janus kinase 3): T-B+NK- severe combined immunodeficiency due to JAK3 deficiency (ORPHA:35078, occasional)
- MYSM1 (Myb like, SWIRM and MPN domains 1): Congenital progressive bone marrow failure-B-cell immunodeficiency-skeletal dysplasia syndrome (ORPHA:508542, frequent)
- ZBTB24 (zinc finger and BTB domain containing 24): immunodeficiency-centromeric instability-facial anomalies syndrome 2 (OMIM:614069, 4/8)
- POLD1 (DNA polymerase delta 1, catalytic subunit): immunodeficiency 120 (OMIM:620836, 1/1)
- DCLRE1C (DNA cross-link repair 1C): T-B-NK+ severe combined immunodeficiency due to DCLRE1C deficiency (ORPHA:275, very frequent); Omenn syndrome (OMIM:603554, 2/2); severe combined immunodeficiency due to DCLRE1C deficiency (OMIM:602450, 1/1)
- PTCRA (pre T cell antigen receptor alpha): immunodeficiency 126, susceptibility to (OMIM:620931, 1/1)
- PRKDC (protein kinase, DNA-activated, catalytic subunit): severe combined immunodeficiency due to DNA-PKcs deficiency (OMIM:615966, 1/1)
- DCLRE1B (DNA cross-link repair 1B): dyskeratosis congenita, autosomal recessive 8 (OMIM:620133, 3/3)
- MAP3K14 (mitogen-activated protein kinase kinase kinase 14): immunodeficiency 112 (OMIM:620449, 2/3)
- REL (REL proto-oncogene, NF-kB subunit): immunodeficiency 92 (OMIM:619652, 1/1)
- FLT3LG (fms related receptor tyrosine kinase 3 ligand): immunodeficiency 125 (OMIM:620926, 1/1)
- CD79B (CD79b molecule): agammaglobulinemia 6, autosomal recessive (OMIM:612692, 2/2)
- TLR8 (toll like receptor 8): immunodeficiency 98 with autoinflammation, X-linked (OMIM:301078, 2/6)
- IGHM (immunoglobulin heavy constant mu): autosomal recessive agammaglobulinemia 1 (OMIM:601495, 7/7)
- RIPK1 (receptor interacting serine/threonine kinase 1): immunodeficiency 57 (OMIM:618108, 1/4)
- IRF4 (interferon regulatory factor 4): immunodeficiency 131 (OMIM:621097, 1/1)
- COPZ1 (coat protein complex I subunit zeta 1): severe congenital neutropenia 12 (OMIM:621439, 1/2)
- DOCK8 (dedicator of cytokinesis 8): Combined immunodeficiency due to DOCK8 deficiency (ORPHA:217390, very frequent)
- NFKB2 (nuclear factor kappa B subunit 2): Deficiency in anterior pituitary function-variable immunodeficiency syndrome (ORPHA:293978, very frequent)
- RAG2 (recombination activating 2): Omenn syndrome (OMIM:603554, 2/2); severe combined immunodeficiency, autosomal recessive, T cell-negative, B cell-negative, NK cell-positive (OMIM:601457); combined cellular and humoral immune defects with granulomas (OMIM:233650)
- ADA (adenosine deaminase): T-B-NK- severe combined immunodeficiency due to adenosine deaminase deficiency (ORPHA:277, frequent); severe combined immunodeficiency, autosomal recessive, T cell-negative, B cell-negative, NK cell-negative, due to adenosine deaminase deficiency (OMIM:102700, 20/20)
- RFX5 (regulatory factor X5): MHC class II deficiency 3 (OMIM:620816, 1/5)
- ALG12 (ALG12 alpha-1,6-mannosyltransferase): ALG12-CDG (ORPHA:79324, frequent)
- KNSTRN (kinetochore localized astrin (SPAG5) binding protein): Combined immunodeficiency with facio-oculo-skeletal anomalies (ORPHA:221139, frequent)
- MCM10 (minichromosome maintenance 10 replication initiation factor): immunodeficiency 80 with or without congenital cardiomyopathy (OMIM:619313, 1/1)
- COPG1 (coat protein complex I subunit gamma 1): immunodeficiency 128 (OMIM:620983, 3/5)
- AK2 (adenylate kinase 2): reticular dysgenesis (OMIM:267500, 5/5)
- RNU6ATAC (RNA, U6atac small nuclear): Mendez-Johnson immunoneurologic syndrome (OMIM:621585, 3/3)
- TCF3 (transcription factor 3): agammaglobulinemia 8, autosomal dominant (OMIM:616941, 4/4); agammaglobulinemia 8b, autosomal recessive (OMIM:619824, 3/3)
- IKZF1 (IKAROS family zinc finger 1): pancytopenia due to IKZF1 mutations (OMIM:616873)
- SASH3 (SAM and SH3 domain containing 3): immunodeficiency 102 (OMIM:301082, 5/5)
- CD40LG (CD40 ligand): hyper-IgM syndrome type 1 (OMIM:308230, 1/1)
- RAG1 (recombination activating 1): Omenn syndrome (OMIM:603554, 2/2); severe combined immunodeficiency, autosomal recessive, T cell-negative, B cell-negative, NK cell-positive (OMIM:601457); Atypical/leaky severe combined immunodeficiency due to partial RAG defect (ORPHA:231154, very frequent); 1 more
- STAT1 (signal transducer and activator of transcription 1): STAT1-related autoimmune enteropathy and endocrinopathy-susceptibility to chronic infections syndrome (ORPHA:391487, frequent)
- SYK (spleen associated tyrosine kinase): immunodeficiency 82 with systemic inflammation (OMIM:619381, 2/6)
- IVNS1ABP (influenza virus NS1A binding protein): immunodeficiency 70 (OMIM:618969, 1/4)
- FNIP1 (folliculin interacting protein 1): immunodeficiency 93 and hypertrophic cardiomyopathy (OMIM:619705, 2/3)
- ARHGEF1 (Rho guanine nucleotide exchange factor 1): immunodeficiency 62 (OMIM:618459, 2/2)
- ITPR3 (inositol 1,4,5-trisphosphate receptor type 3): immunodeficiency 133 (OMIM:621254, 6/10)
- UNC119 (unc-119 lipid binding chaperone): idiopathic CD4 lymphocytopenia (OMIM:615518, 3/3)
- NHEJ1 (non-homologous end joining factor 1): Cernunnos-XLF deficiency (ORPHA:169079, very frequent); Cernunnos-XLF deficiency (OMIM:611291, 11/11)
- GATA2 (GATA binding protein 2): monocytopenia with susceptibility to infections (OMIM:614172, 1/1)
- NBN (nibrin): Nijmegen breakage syndrome (OMIM:251260)
- BTK (Bruton tyrosine kinase): Bruton-type agammaglobulinemia (OMIM:300755, 44/44)
- PIK3R1 (phosphoinositide-3-kinase regulatory subunit 1): Activated PI3K-delta syndrome 2 (ORPHA:693681, frequent); immunodeficiency 36 with lymphoproliferation (OMIM:616005, 4/4)
- POMP (proteasome maturation protein): proteasome-associated autoinflammatory syndrome 2 (OMIM:618048, 2/2)
- TRNT1 (tRNA nucleotidyl transferase 1): congenital sideroblastic anemia-B-cell immunodeficiency-periodic fever-developmental delay syndrome (OMIM:616084, 11/12)
- PRIM1 (DNA primase subunit 1): primordial dwarfism-immunodeficiency-lipodystrophy syndrome (OMIM:620005, 2/5)
- PIK3CD (phosphatidylinositol-4,5-bisphosphate 3-kinase catalytic subunit delta): Combined immunodeficiency with facio-oculo-skeletal anomalies (ORPHA:221139, frequent); immunodeficiency 14b, autosomal recessive (OMIM:619281, 2/2); Activated PI3K-delta syndrome 1 (ORPHA:693661, frequent)

Genes in whose patients this phenotype was looked for and not seen (1):
- PTPRC (protein tyrosine phosphatase receptor type C): immunodeficiency 105 (OMIM:619924, 0/1)
